GO term: type B pancreatic cell development
Species: Macaca mulatta
Database: Gene Ontology annotations
Description: The process whose specific outcome is the progression of a type B pancreatic cell over time, from its formation to the mature structure. A type B pancreatic cell is a cell located towards center of the islets of Langerhans that secretes insulin.
Identifier: GO:0003323
Synonyms: pancreatic B cell development; pancreatic beta cell development
Parent terms: is a epithelial cell development; part of type B pancreatic cell differentiation
Child terms with annotated genes: type B pancreatic cell maturation (1)
Aspect: biological process
Evidence codes: IBA biological aspect of ancestor; IEA electronic annotation

Genes annotated directly (1):
- ANKRD55 (ankyrin repeat domain 55): involved in, IBA

Genes annotated directly: involved in, IEA (6):
- BMP5 (bone morphogenetic protein 5)
- CDK6 (cyclin dependent kinase 6)
- BMP4 (bone morphogenetic protein 4)
- DLL1 (delta like canonical Notch ligand 1)
- CDH2 (cadherin 2)
- BMP6 (bone morphogenetic protein 6)

Further genes annotated to more specific terms (1):
RFX3
